# BL2379 (RFWD3)

Organism: Homo sapiens
Source: Harmonizome dataset NURSA Protein Complexes
Set type: protein complex
Association: protein-protein complex associations by identification of protein in complex recovered using IP-MS
Measurement: protein complex by immuno-precipitation followed by mass spectrometry

Genes (92):
TXN MATR3 TUBB MYT1L PTBP1 TUBB2A HSPA2 LMNA VARS1 NACC1 TUBB7P C4B IPO5 HSP90AA1 NUMA1 EEF1A1 EEF1A2 PDCD10 WRNIP1 TUBB4B ARID1A PIKFYVE ANXA2 PRDX1 MRPL55
ANLN CCT2 SYMPK TUBA3E PARP1 FIG4 GAPDH KIFC1 HCFC1 RUVBL1 SF3B1 GTF2IRD2B HSP90AB1 SEPTIN9 HSPA5 NDRG1 HNRNPU LRRC40 GTF2I PCBP2 CSTF1 FASN HSPA8 ENO1 HLTF
XPO1 TPR FLNA XPO4 DOCK7 DNAH1 GPI CSTF2 CSTF3 U2AF1 TMEM38B RAN HSPB1 LDHA MAD1L1 RIF1 DYNLL2 KPNB1 PCBP1 LYZ CCT8 HSPA6 NPM1 DDX17 TUBB6
CCT5 TOP2A DDX39A EEF1D PRKDC HDAC1 RPA1 VAC14 WDR70 DDX3Y PUF60 RFC5 HNRNPK DSP GOLM1 SFPQ HSPA1B
